# Inflammatory pain

Organism: Rattus norvegicus
Source: miEAA, MNDR mature

microRNAs (1):
- rno-miR-146a-5p
